distal lower limb amyotrophy
Homo sapiens, Harmonizome dataset HPO Gene-Disease Associations

Muscular atrophy of distal leg muscles. (Human Phenotype Ontology, HP_0008944)

Link: http://compbio.charite.de/hpoweb/showterm?id=HP:0008944
Set type: phenotype
Association: gene-phenotype associations by mapping disease genes to disease phenotypes
Measurement: association by data aggregation

Genes (8):
ATL1, FGD4, FLNC, INF2, KDM5C, LMNA, TCAP, TPM3
